# Gpr56

Organism: Mus musculus
Source: miEAA, miRTarBase mature

microRNAs (2):
mmu-miR-34b-5p, mmu-miR-541-5p
